X-linked deafness 6
Drosophila melanogaster, Alliance of Genome Resources disease annotations

An X-linked nonsyndromic deafness characterized by severe bilateral sensorineural hearing loss with cochlear malformation in males and mild to moderate hearing loss in females with later onset that has material basis in mutation in the COL4A6 gene on chromosome Xq22.3.

Identifier: DOID:0111740
Synonyms: COL4A6-RELATED CONDITION; DEAFNESS, X-LINKED 6; DFNX6; HEARING LOSS, X-LINKED 6
Parent terms: is a X-linked nonsyndromic deafness
Evidence codes: IEA electronic annotation

Associated genes (2):
- Col4a1 (Collagen type IV alpha 1): implicated via orthology, IEA based on COL4A6 (Hsa)
- vkg (viking): implicated via orthology, IEA based on COL4A6 (Hsa)
